Compound: SR-4835
Species: Homo sapiens
Database: Probes & Drugs

Targets (11):
- CCND1 (cyclin D1): biochemical pActivity 5.29
- CCNK (cyclin K): biochemical pActivity 6.33
- CDK12 (cyclin dependent kinase 12): inhibitor; biochemical pActivity 7.01; cellular pActivity 7.66
- CDK13 (cyclin dependent kinase 13): inhibitor; biochemical pActivity 8.31; cellular pActivity 7.66
- CDK4 (cyclin dependent kinase 4): biochemical pActivity 5.0
- CDK6 (cyclin dependent kinase 6): biochemical pActivity 5.29
- CDK9 (cyclin dependent kinase 9): biochemical pActivity 5.0
- CSNK1D (casein kinase 1 delta): biochemical pActivity 5.53
- CSNK1E (casein kinase 1 epsilon): biochemical pActivity 5.8
- GSK3A (glycogen synthase kinase 3 alpha): biochemical pActivity 5.92
- GSK3B (glycogen synthase kinase 3 beta): biochemical pActivity 6.09
